Usher syndrome, type 1A
Homo sapiens, DisGeNET, curated associations

UMLS: C2931205
Class: Disease or Syndrome

Associated genes (5):
- MYO7A (myosin VIIA): score 0.40; CTD; 1 papers
- USH1C (USH1 protein network component harmonin): score 0.36; GENOMICS_ENGLAND; 1 papers
- PCDH15 (protocadherin related 15): score 0.35; CTD; 1 papers
- USH1G (USH1 protein network component sans): score 0.34; GENOMICS_ENGLAND; 1 papers
- CDH23 (cadherin related 23): score 0.33; GENOMICS_ENGLAND; 1 papers
